glycine hydroxymethyltransferase activity
Canis lupus familiaris, Gene Ontology annotations

Catalysis of the reaction: (6R)-5,10-methylene-5,6,7,8-tetrahydrofolate + glycine + H2O = (6S)-5,6,7,8-tetrahydrofolate + L-serine.

Identifier: GO:0004372
Parent terms: is a hydroxymethyl-, formyl- and related transferase activity
Aspect: molecular function
Evidence codes: IBA biological aspect of ancestor; IEA electronic annotation

Genes annotated directly (3):
- SHMT1 (serine hydroxymethyltransferase 1): enables, IEA; IBA
- A0A8I3S643: enables, IEA
- SHMT2 (serine hydroxymethyltransferase 2): enables, IEA; IBA
